Set: Anophthalmia/microphthalmia-esophageal atresia syndrome ORPHA:77298
Species: Homo sapiens
Database: Enrichr library Orphanet Augmented 2021
Set type: genes associated with a disease
Resource: http://www.orphadata.org/

Genes (101):
RIMS4, SEMA5B, NKAIN4, RND2, PCDH19, AQP4, SEPTIN3, PCDHAC1, ADCYAP1R1, TUBB2B, PLCH1, NDRG4, ZBBX, ELAVL3, UNC5D, KIF1A, FABP7, SYT6, PLP1, EPHA7, ASTN1, OTX2, SOX3, PTPN5, CLVS2,
PCDH8, JPH3, PPM1E, SOX2, CRABP1, TRIM2, ERBB4, TMEM200C, TTYH1, GAP43, ADGRV1, GRIK3, FAM181B, NKAIN1, CXXC4, FZD3, GPM6B, CCDC177, CACNG4, DCLK1, PTPRZ1, SOX21, CSRNP3, RHBDL3, SOX1,
BTBD17, SLC35F1, TMEM151B, PLPPR5, TAGLN3, NCAN, FREM2, FAXC, CFAP90, ADGRL3, TMEM178B, ZIC3, STOX2, GRID2, C6orf118, EFNB3, PHF21B, FUT9, TOX3, CACNG7, SALL3, LINGO1, ADGRA1, SH3GL3, MARK1,
DPYSL5, FAT3, KLHDC8A, BMP7, CCDC160, PCDHAC2, CAMKV, MAPK10, MSI1, IGSF11, POU3F2, GALNT13, HCN4, MEGF10, ZDHHC22, KCNQ2, VANGL2, NXPH1, RPRM, PAK5, POU3F4, CCDC181, ERC2, CNTN2, PCDHA11,
CTNND2
